Relations of Homo sapiens TACC3 in curated interaction databases, through Pathway Commons

TACC3 interacts with ACE2 (BioGRID) [PMID 37499664]; ACTG1 (IntAct) [PMID 19562802]; ADAR (IntAct/BioGRID) [PMID 26496610]; AHCYL1 (BioGRID) [PMID 22939629]; AKAP9 (BioGRID/HPRD) [PMID 12015314]; ARHGDIG (IntAct/BioGRID) [PMID 32296183]; ARHGEF1 (IntAct) [PMID 19562802]; ARL8B (BioGRID) [PMID 35844135]; ARNT (BioGRID) [PMID 21512126, 25627682]; ARNT2 (IntAct/BioGRID) [PMID 24722188]; ARX (IntAct/BioGRID) [PMID 26496610]; ASPSCR1 (IntAct/BioGRID) [PMID 25416956]; AURKA (IntAct/BioGRID/HPRD) [PMID 14602875, 26186194, 28514442, 32989298, 33961781]; BAG2 (BioGRID) [PMID 33961781]; BAG5 (BioGRID) [PMID 32850835]; BEX2 (IntAct/BioGRID) [PMID 32296183]; BEX3 (IntAct/BioGRID) [PMID 32296183]; BOD1L1 (IntAct/BioGRID) [PMID 26496610]; BORCS6 (IntAct/BioGRID) [PMID 26186194, 28514442, 33961781, 34079125]; BRCA1 (BioGRID) [PMID 29355525]; C2CD6 (IntAct/BioGRID) [PMID 32296183]; C2orf69 (IntAct/BioGRID) [PMID 26496610]; CACNA1C (IntAct) [PMID 19562802]; CALD1 (IntAct/BioGRID) [PMID 26496610]; CBY2 (IntAct/BioGRID) [PMID 28514442, 33961781].
TACC3 interacts with CCHCR1 (IntAct/BioGRID) [PMID 32296183]; CCNF (BioGRID) [PMID 36114006]; CDC20B (IntAct/BioGRID) [PMID 32296183]; CDC27 (BioGRID) [PMID 25375378]; CDKL5 (IntAct/BioGRID) [PMID 21653829]; CEP55 (IntAct/BioGRID) [PMID 27107012, 33961781]; CFTR (IntAct) [PMID 36012204]; CIB3 (IntAct/BioGRID) [PMID 25416956, 32296183]; CKAP5 (IntAct/BioGRID) [PMID 20360068, 21297582, 26496610, 33961781]; CLINT1 (IntAct) [PMID 14675752]; CLIP4 (BioGRID) [PMID 30217970]; CLP1 (BioGRID) [PMID 33961781]; CLTA (IntAct) [PMID 21297582]; CORO6 (IntAct/BioGRID) [PMID 28514442, 33961781]; CPLX1 (BioGRID) [PMID 22939629]; CRISP2 (IntAct/BioGRID) [PMID 28514442, 33961781]; CUL3 (BioGRID) [PMID 35563538]; CUX1 (IntAct/BioGRID) [PMID 26496610]; DCAF15 (BioGRID) [PMID 31452512]; DEPDC7 (IntAct/BioGRID) [PMID 26496610]; DHRS2 (IntAct/BioGRID) [PMID 26496610]; EGFR (IntAct/BioGRID) [PMID 27956147]; EIF3C (BioGRID) [PMID 30217970]; EIF5A (IntAct) [PMID 19562802]; ENAH (IntAct/BioGRID) [PMID 26496610, 33961781].
TACC3 interacts with EVL (IntAct/BioGRID) [PMID 28514442, 33961781]; FAM111B (IntAct/BioGRID) [PMID 26496610]; FRYL (IntAct/BioGRID) [PMID 26496610]; FZR1 (BioGRID) [PMID 19823035, 25375378]; GDF15 (IntAct/BioGRID) [PMID 32296183]; GNAQ (BioGRID) [PMID 33961781]; GTF2E2 (IntAct/BioGRID) [PMID 28514442]; HDAC1 (BioGRID) [PMID 34709266]; HSPA1A (BioGRID) [PMID 32687490, 33961781]; HSPA1B (BioGRID) [PMID 32687490, 33961781]; HSPA7 (BioGRID) [PMID 32687490, 33961781]; HSPA8 (IntAct/BioGRID) [PMID 28514442, 33961781]; HSPBP1 (IntAct/BioGRID) [PMID 28514442]; HTRA1 (IntAct) [PMID 19562802]; IPP (BioGRID) [PMID 33961781]; IQCD (IntAct/BioGRID) [PMID 32296183]; ITGB1 (IntAct) [PMID 19562802]; KAT2A (BIND/BioGRID/HPRD) [PMID 14767476]; KAT2B (BioGRID) [PMID 14767476]; KBTBD4 (BioGRID) [PMID 33417871]; KCNK3 (IntAct) [PMID 36012204]; KDM1A (BioGRID) [PMID 34709266]; KIF11 (IntAct/BioGRID) [PMID 26496610]; KIZ (IntAct/BioGRID) [PMID 25416956, 32296183]; KLC1 (IntAct/BioGRID) [PMID 32296183].
TACC3 interacts with KLHL12 (BioGRID) [PMID 33961781]; KLHL38 (IntAct/BioGRID) [PMID 32296183]; KRT18 (BioGRID) [PMID 34079125]; KXD1 (BioGRID) [PMID 33961781]; LRRK2 (IntAct) [PMID 21307259, 24687852]; MAP3K21 (IntAct/BioGRID) [PMID 26496610]; MAPRE1 (BioGRID) [PMID 34079125]; MBD2 (BioGRID) [PMID 16410616]; METTL14 (IntAct/BioGRID) [PMID 26496610]; MIA3 (IntAct/BioGRID) [PMID 26496610]; MLLT6 (BioGRID) [PMID 33961781]; MPDZ (BioGRID) [PMID 33961781]; MRE11 (BioGRID) [PMID 26344197]; MST1R (IntAct/BioGRID) [PMID 35384245]; MVK (IntAct/BioGRID) [PMID 28514442, 33961781]; MYOC (HPRD) [PMID 12019210]; NDEL1 (IntAct/BioGRID) [PMID 17060449, 32296183]; NFS1 (IntAct/BioGRID) [PMID 26496610]; NHSL3 (BioGRID) [PMID 33961781]; NOD2 (BioGRID) [PMID 27812135]; NTRK1 (BioGRID) [PMID 25921289]; NUP54 (IntAct/BioGRID) [PMID 32296183]; NUP62 (BioGRID) [PMID 33961781]; OCRL (IntAct) [PMID 25107275]; OIP5 (IntAct/BioGRID) [PMID 28514442, 33961781].
TACC3 interacts with ORC3 (IntAct/BioGRID) [PMID 26496610]; PAICS (BioGRID) [PMID 22939629]; PANK2 (IntAct/BioGRID) [PMID 26496610]; PCDH7 (IntAct/BioGRID) [PMID 26496610]; PDF (IntAct/BioGRID) [PMID 26496610]; PHF21A (BioGRID) [PMID 34709266]; PINK1 (BioGRID) [PMID 31300519]; PLEKHO2 (IntAct/BioGRID) [PMID 26186194, 28514442, 33961781]; PRKN (BioGRID) [PMID 35987950]; PRMT9 (IntAct/BioGRID) [PMID 26496610]; PRPF19 (BioGRID) [PMID 33961781]; PRR14L (IntAct/BioGRID) [PMID 26496610]; RAB14 (BioGRID) [PMID 22939629]; RAD23A (BioGRID) [PMID 22939629]; RAD23B (BioGRID) [PMID 22939629]; RAE1 (BioGRID) [PMID 15851029]; RNF123 (IntAct/BioGRID) [PMID 26496610]; RNF135 (IntAct/BioGRID) [PMID 26496610]; RNF168 (IntAct/BioGRID) [PMID 26496610]; RNF20 (IntAct/BioGRID) [PMID 32296183]; RORB (BioGRID) [PMID 33961781]; SEC23A (BioGRID) [PMID 22939629]; SEC24A (BioGRID) [PMID 22939629]; SEPTIN6 (IntAct) [PMID 19562802]; SF1 (IntAct) [PMID 26420826].
TACC3 interacts with SH3KBP1 (IntAct) [PMID 14596919]; SLAIN1 (BioGRID) [PMID 33961781]; SLAIN2 (IntAct/BioGRID) [PMID 26496610, 28514442, 33961781]; SLBP (IntAct/BioGRID) [PMID 26496610]; SNAP25 (IntAct) [PMID 19562802]; SNAP29 (IntAct/BioGRID) [PMID 26186194, 28514442, 33961781]; SNCA (IntAct) [PMID 18614564]; SNX20 (IntAct/BioGRID) [PMID 25416956]; SPATA18 (IntAct/BioGRID) [PMID 32296183]; SRXN1 (BioGRID) [PMID 22939629]; SVBP (IntAct) [PMID 19562802]; SVIP (BioGRID) [PMID 33961781]; TBC1D22B (IntAct/BioGRID) [PMID 25416956, 29892012, 32296183]; TIMM8A (BioGRID) [PMID 33961781]; TIPARP (BioGRID) [PMID 35439318]; TRIM67 (BioGRID) [PMID 36215168]; TTF2 (BIND/IntAct/BioGRID/HPRD) [PMID 12927788]; TUBA1A (IntAct) [PMID 27291054]; TUBA1B (BioGRID) [PMID 35271311]; TUBB3 (IntAct) [PMID 27291054]; TUBB4B (BioGRID) [PMID 35271311]; TUSC1 (BioGRID) [PMID 33961781]; UBA2 (BioGRID) [PMID 22939629]; UBE2M (BioGRID) [PMID 28581483]; VASP (IntAct/BioGRID) [PMID 26496610, 33961781, 34079125].
TACC3 interacts with VIRMA (BioGRID) [PMID 29507755]; VPS37C (IntAct/BioGRID) [PMID 25416956]; WDR90 (IntAct/BioGRID) [PMID 26496610]; WHAMMP3 (BioGRID) [PMID 33961781]; WRAP73 (IntAct) [PMID 26675238]; XPR1 (IntAct/BioGRID) [PMID 26496610]; ZER1 (IntAct/BioGRID) [PMID 26496610]; ZFC3H1 (IntAct/BioGRID) [PMID 28514442]; ZNRD2 (BioGRID) [PMID 22939629]; ZRANB1 (BioGRID) [PMID 35944360]; ZYX (BioGRID) [PMID 34079125].
TACC3 is in a complex with KAT2B (CORUM) [PMID 14767476]; TACC2 (CORUM) [PMID 14767476].